PMC7815847-41467 2020 20674 MOESM8 ESM.xlsx-HNRNPA3 UP-Supplementary Data 4 List Of HNRNPA3 Targets From RNA-seq 4 Sheets Total In This File Sheet 2 -- Genes Upregulated With HNRNPA3 Knockdown
Homo sapiens, Enrichr library Rummagene signatures

Study: PMC7815847
Set type: gene sets mined from supplementary tables of open-access papers
Resource: https://rummagene.com/

Labelled up (799):
LNX1, GJB4, IL1RAPL1, MGAT4A, GDPD3, TMC6, CFL2, MC1R, CASZ1, LAYN, MAP2, KLHL28, LCE1E, ZBTB34, EXPH5, C1QTNF1, SESN2, PCDHGA9, OSMR, LYG1, KLHL21, PRSS8, PLA2G4C, KIF13B, TMPRSS13,
RAB44, C3, CCNA1, NDRG1, MATN4, TPRA1, CLDN1, DCUN1D3, CYSRT1, SPTBN5, PPL, PTPRM, ULBP3, ITGB8, TNFSF15, APOBEC3B, PGLYRP4, CANT1, ITPKC, ADTRP, CLIC3, CYB5R2, LLGL2, ATOSB, TNFRSF10C,
ZNF697, CPEB2, SLC15A4, PPIC, LRP10, SERINC3, KRT19, CHST5, TG, DENND1B, KLK11, CFAP45, KPNA7, ABCA12, DAPP1, CTH, NFATC2, CDC42BPG, HECA, GABARAPL3, PRSS22, FUT2, EHD1, MAFB, H2BC13,
CPEB3, SDR16C5, MAST4, CTSV, RIT1, GAB2, SPRR1A, SATB2, HES5, HINT3, NCCRP1, DDIT3, SLC37A2, CCDC186, TNIP2, DDIT4, ADM2, SH3KBP1, ENDOU, GJA4, RAB5B, SPRR2D, MIF4GD, KLK6, ABCD1,
TRIM16L, SLC2A12, CDS1, BFSP1, ROBO4, HIC2, TRIM69, KRT13, ST3GAL6, JUND, SCEL, PSG7, PANX2, YPEL2, TRIM16, TRMT10A, PDE2A, GRB7, RNF19A, KLF3, RASEF, RAB24, NFKBIA, FERMT2, PCDHGB5,
KLK7, CEACAM6, BMAL1, DEPP1, H2AC4, ERBB3, SATB1, RASSF5, KSR1, PCDHGC3, LCE3C, CCDC50, IER2, ICAM1, OXTR, CAB39L, TMPRSS4, CALML5, BBC3, MPZL3, DSCAM, DUSP10, TPPP, DYNLT3, PSG8,
OCLN, ATP10B, BARX2, NCF2, MAOA, TACSTD2, IGF2BP3, AOC2, MYO5B, H1-2, KRT23, TLE3, TJP2, ACP7, MAPRE2, ZNF524, LEPR, TJP3, DTNA, DHDH, SLC17A5, TMBIM1, H2BC5, CSF2, MGAT4B,
ATP2B4, MINAR1, S100A7, SECISBP2, GPR157, BAMBI, EIF4E3, SLC5A1, SPRR2G, TADA2B, CLDN3, FA2H, PLEKHG6, BIRC3, RHOC, PLAG1, BRWD3, ARHGAP31, CORO2B, TEC, OVGP1, TMEM132A, APOBEC3H, VPS9D1, SLPI,
ADGRF1, MAF, S100A9, HAPLN3, RORA, KRTDAP, CHRNE, ABTB2, ZBTB43, GAREM1, LSR, SHROOM4, MAL2, SLC7A11, LOXL2, COBL, PIM1, DNAJB9, SPRR4, PRR15, AMN1, ANKRD46, TMPRSS11F, YOD1, GDPD1,
LRAT, DLX2, BLTP3A, DSG1, LYRM1, HMGA2, NACC2, CTSB, RWDD2A, SBSN, QPCT, LMO7, CRYAB, CRCT1, GRHL3, SGPP2, ST6GALNAC2, TRIB3, HAP1, PRDM1, CCL5, LRRC37A, F11R, RBP1, CNOT12,
MAP1LC3B2, CACFD1, MMP19, LMX1B, B4GALT1, IL36RN, TP53INP2, METRNL, ATOSA, STRADB, CWH43, XDH, IFNGR1, SNX24, NPC1, BICDL2, ZBTB46, ANKRD37, PSG9, FAM43A, ITGA5, SOWAHB, MMP9, CCNJL, SPNS2,
SAT1, WFDC2, LRATD2, CYP1A1, PKD1L2, TRNP1, BSPRY, MKX, S100A4, RHPN2, SPRR2F, PSG1, CST6, RELB, USP54, IFFO1, PCDHGA10, ELK3, RALGPS2, AMPD3, LRRC4, TNFAIP2, NAALADL2, ELOVL4, LRRC37A2,
ZNRF2, ZFYVE1, CD59, NPEPPS, RAB42, RHBDF1, PIEZO1, NHLRC3, DOP1B, PLD1, DENND2C, NQO1, RHPN2P1, ITGB2, OVOL1, MAB21L4, UBE2H, MAML3, FXYD5, LCE3E, S100A3, PTPRJ, NATD1, ONECUT3, LINGO2,
HEPHL1, RNF24, NOTCH3, TMC7, ZNF267, SIGIRR, SLC15A1, AFDN, TM4SF1, STC2, FMNL3, PLA2G4E, ITSN2, APOBEC3D, CEACAM5, PCK2, MARCO, ULK1, ARID3A, ARHGEF2, MUC20, RAB11FIP1, CEMIP2, PGM2L1, CDKN1B,
SCNN1A, IRF6, NIPA1, KRT16, CXCL16, SEMA3B, LMBR1L, RHCG, ADAM17, SPSB3, GGT6, TGM4, FUT2BP, MMP14, GULP1, MMP10, ABL2, CCDC149, HMOX1, TRAK2, TCP11L2, LCE1B, RASA2, VWF, MXD1,
SIGLEC15, S100A7P3, VGLL4, UBN2, UNKL, PSG4, KLF9, SH2D2A, KHNYN, PAQR6, CDKN1C, ABCA3, SQSTM1, PSAT1, IRF1, ATP12A, FHIP1A, NOL4L, PCDHGB7, FMNL1, ABCA1, NECTIN4, SPRR3, SPRR1B, SOCS2,
BIK, TIMP2, CLDN7, PAMR1, GPT2, HOPX, NCOA3, LCE1F, ARHGAP30, ARFGEF3, EGR3, MFAP2, CRABP2, TBL1Y, NDRG4, HECW2, PHLDA2, LCE3B, VGLL3, RAPGEF2, ACSL1, RAET1L, PPP1R3F, ARHGEF37, MATCAP2,
DUSP8, SRPX2, STX11, HCAR3, CD68, ZBTB5, RHOV, RAB8B, RUBCN, PMAIP1, SESTD1, SERPINB2, SLC35F4, RAET1G, CIDEA, TTC39A, PTTG1IP, PSG3, TMEM45B, CHST6, BEAN1, ANKRD22, DENND3, PLEKHA7, PSEN1,
SLC44A2, PRSS27, ZMYND15, BCL2L11, CLCF1, CD70, CREBRF, ATP6V1C2, NLRP10, ADGRE5, TNFRSF10B, MIDN, SORT1, CASTOR1, ZSWIM4, KRT78, LACC1, CD83, RBBP8NL, PAK3, PCDH9, CFLAR, CLDN4, GRHL1, NR4A2,
APOBEC3G, BNIP3L, FBP1, ATG9B, ADRB1, NUAK2, LURAP1L, ZBTB10, TRPV3, S100A8, RSAD2, ITPRIPL2, TNFRSF10D, ARHGEF40, AKTIP, JMY, KLK13, MAPK8IP3, BNIPL, SPRR2E, DSC2, RNF128, CEACAM7, ZEB2, SERPINB9,
KRT80, EXOC6, HDAC9, UPK1B, VSIG10, TMEM217, IL36G, MUC1, SNX25, PLAU, BHLHE40, TMEM125, SEMA4C, TMEM86A, PLA2G2F, RNF223, LRRC37A3, LYPD3, CSGALNACT1, IL24, ULBP2, SKIL, PEDS1-UBE2V1, HID1, TAS1R3,
TNFRSF10A, GDA, MCRIP1, CNFN, PLAUR, TMEM47, EFNA1, RND1, IL33R, TRAPPC14, BMP6, SACK1E, DTX4, SMAD7, PTPN21, CHAC1, TGM1, IFITM10, TTC9, GPRC5A, BTBD19, ARPC1B, FSTL1, VAMP5, SLC41A2,
SERPINA3, PNRC1, ENO2, GSN, PCDHGB4, MAP3K7CL, PKIB, CEBPA, PEDS1, HMBOX1, PPP1R15A, S100A7A, ARL14, NEBL, ECM2, STK40, NEDD4, RB1CC1, PDGFB, HBEGF, ZNF750, MAFF, MYCN, FBXO25, MAP1LC3B,
HSPA13, BLZF1, EPB41L4B, PLK3, ATP6V1B2, ASS1, B3GNT5, ADGRE2, CDKN1A, MEOX1, MTMR9, LPIN1, SERPINB1, AOC3, SULT2B1, ATXN1, LONRF1, SLC6A9, UBTD2, CYP1B1, CD82, GABARAPL1, SPSB1, OLAH, ATF3,
ACVR1C, ERFE, APOBEC3F, L3MBTL4, GCC2, FOXO3, KDM7A, ELOVL7, ZBTB20, LAMA2, AKR1C4, MARCKSL1, PXDN, NAGK, SLC25A45, HCAR2, SMPD3, GPAT3, GSDMA, IFNAR1, IGFBP3, PODXL, WBP2, IRAK2, IRF2,
RAB3IP, NEDD9, HS3ST1, LYPD5, EMP1, KRT81, UGCG, NES, IDS, JAZF1, CHRNA9, HBP1, RAET1E, PIP5KL1, IFNAR2, TRIML2, SDC4, KDM3A, GPR143, MYRFL, SLC16A13, DUSP1, SPRR2B, AMZ1, KYNU,
CDSN, HSPB8, PSG6, SERPINB12, ELF3, SPINT1, GAB4, MYO5C, CTSL, CCL20, CDC14A, HSD11B1, ISG20, EVA1B, CHRNB1, CLMN, LCE3A, LCE3D, RASGEF1B, CGN, SSUH2, ALDH3B2, ADAM19, PRR9, MAP3K8,
TNFSF10, TFAP2A, COL13A1, CDKL5, FTL, RNF38, CLCN5, TET3, NPFFR1, YPEL5, GCNT2, INSIG1, AKAP13, BTG1, CD55, DCP2, STAT5A, SYT14, TAB3, MTHFD2, DNAJB5, AKR1C1, UBALD2, CD72, KLK12,
LY6D, ZDHHC18, NT5E, CLIP4, IL23A, SNCG, VNN1, SNX4, DAPK1, TM4SF19, SERPINI1, ETS1, BMF, PCDHGA11, NFKB2, ALDOA, ZFP36L1, SMIM5, SLC28A3, PCDH1, FICD, AKR1C2, RNF222, KCNN4, KLF4,
GLRX, H2AC8, TBL1X, DSG3, PLAAT3, ILDR1, TMPRSS11E, RRAD, ZSWIM6, FTH1, WDR45, ATG16L2, AKR1C3, ULBP1, SLC35D2, LRRC37B, MYH14, KRT33A, RECK, SPRR2A, ACVR2B, IVL, INHBA, EPHX3, IL6R,
STX3, LIPH, KLK14, LCE1C, INAVA, FCHO2, NEFM, PRLR, SH3BP5L, FBXO32, SLC46A3, CLDN16, KLHL24, NRARP, BTG2, TXNRD1, ALOX12B, ATP2C2, CEACAM1, USP43, KIF21B, RAB15, ABCG1, CLTRN, BMP1,
BRWD1, SEMA7A, PARD6B, CLIC4, KDM4B, MSC, LRRC8B, ZNF467, CMYA5, SAMD14, LEMD1, EEIG1, TRIM17, LIF, ARRDC3, CHD7, WIPI1, ZEB1, WNT7B, DPP4, ADAMTS14, KLK10, TMEM217B, VLDLR
